# Tuberculosis

Organism: Homo sapiens
Source: miEAA, KEGG mature

microRNAs (1608):
hsa-let-7a-2-3p hsa-let-7a-3p hsa-let-7a-5p hsa-let-7b-3p hsa-let-7b-5p hsa-let-7c-3p hsa-let-7c-5p hsa-let-7d-5p hsa-let-7e-5p hsa-let-7f-1-3p hsa-let-7f-2-3p hsa-let-7f-5p hsa-let-7g-3p hsa-let-7g-5p hsa-let-7i-5p hsa-miR-1-3p hsa-miR-100-5p hsa-miR-101-3p hsa-miR-101-5p hsa-miR-103a-3p hsa-miR-103b hsa-miR-105-5p hsa-miR-106a-3p hsa-miR-106a-5p hsa-miR-106b-5p
hsa-miR-107 hsa-miR-10a-3p hsa-miR-10a-5p hsa-miR-10b-5p hsa-miR-1178-3p hsa-miR-1178-5p hsa-miR-1183 hsa-miR-1185-1-3p hsa-miR-1185-2-3p hsa-miR-1193 hsa-miR-1200 hsa-miR-1204 hsa-miR-1205 hsa-miR-1207-5p hsa-miR-1208 hsa-miR-122-3p hsa-miR-122-5p hsa-miR-1224-3p hsa-miR-1224-5p hsa-miR-1225-3p hsa-miR-1226-3p hsa-miR-1226-5p hsa-miR-1227-3p hsa-miR-1227-5p hsa-miR-1228-3p
hsa-miR-1229-5p hsa-miR-122b-3p hsa-miR-1233-3p hsa-miR-1233-5p hsa-miR-1234-3p hsa-miR-1236-3p hsa-miR-1237-5p hsa-miR-1238-3p hsa-miR-1238-5p hsa-miR-124-3p hsa-miR-124-5p hsa-miR-1244 hsa-miR-1245a hsa-miR-1245b-5p hsa-miR-1246 hsa-miR-1247-3p hsa-miR-1249-5p hsa-miR-1250-3p hsa-miR-1251-3p hsa-miR-1251-5p hsa-miR-1252-3p hsa-miR-1253 hsa-miR-1255a hsa-miR-1255b-5p hsa-miR-125a-3p
hsa-miR-125a-5p hsa-miR-125b-5p hsa-miR-126-3p hsa-miR-126-5p hsa-miR-1260a hsa-miR-1260b hsa-miR-1261 hsa-miR-1262 hsa-miR-1264 hsa-miR-1266-5p hsa-miR-1267 hsa-miR-1268a hsa-miR-1268b hsa-miR-127-5p hsa-miR-1270 hsa-miR-1271-5p hsa-miR-1272 hsa-miR-1273h-3p hsa-miR-1273h-5p hsa-miR-1275 hsa-miR-1276 hsa-miR-1277-5p hsa-miR-1279 hsa-miR-128-1-5p hsa-miR-128-2-5p
hsa-miR-128-3p hsa-miR-1283 hsa-miR-1284 hsa-miR-1285-3p hsa-miR-1286 hsa-miR-1289 hsa-miR-129-5p hsa-miR-1290 hsa-miR-1292-5p hsa-miR-1293 hsa-miR-1295b-3p hsa-miR-1296-3p hsa-miR-1296-5p hsa-miR-1297 hsa-miR-1301-3p hsa-miR-1303 hsa-miR-1304-3p hsa-miR-1304-5p hsa-miR-1305 hsa-miR-1306-5p hsa-miR-1307-3p hsa-miR-130a-3p hsa-miR-130a-5p hsa-miR-130b-3p hsa-miR-130b-5p
hsa-miR-132-3p hsa-miR-1321 hsa-miR-1324 hsa-miR-133a-3p hsa-miR-133a-5p hsa-miR-133b hsa-miR-134-5p hsa-miR-1343-3p hsa-miR-1343-5p hsa-miR-135a-5p hsa-miR-135b-5p hsa-miR-136-5p hsa-miR-137-3p hsa-miR-138-5p hsa-miR-139-5p hsa-miR-140-3p hsa-miR-140-5p hsa-miR-141-3p hsa-miR-141-5p hsa-miR-142-3p hsa-miR-142-5p hsa-miR-143-3p hsa-miR-143-5p hsa-miR-144-3p hsa-miR-145-5p
hsa-miR-1468-3p hsa-miR-1468-5p hsa-miR-146a-3p hsa-miR-146a-5p hsa-miR-146b-3p hsa-miR-146b-5p hsa-miR-1470 hsa-miR-148a-3p hsa-miR-148a-5p hsa-miR-148b-3p hsa-miR-149-3p hsa-miR-149-5p hsa-miR-150-5p hsa-miR-151a-5p hsa-miR-151b hsa-miR-152-3p hsa-miR-153-3p hsa-miR-153-5p hsa-miR-154-3p hsa-miR-154-5p hsa-miR-155-3p hsa-miR-155-5p hsa-miR-15a-3p hsa-miR-15a-5p hsa-miR-15b-5p
hsa-miR-16-1-3p hsa-miR-16-2-3p hsa-miR-16-5p hsa-miR-17-5p hsa-miR-181a-2-3p hsa-miR-181a-5p hsa-miR-181b-2-3p hsa-miR-181b-3p hsa-miR-181b-5p hsa-miR-181c-3p hsa-miR-181c-5p hsa-miR-181d-5p hsa-miR-182-5p hsa-miR-1827 hsa-miR-183-3p hsa-miR-183-5p hsa-miR-184 hsa-miR-185-3p hsa-miR-185-5p hsa-miR-186-3p hsa-miR-186-5p hsa-miR-187-3p hsa-miR-187-5p hsa-miR-188-3p hsa-miR-188-5p
hsa-miR-18a-3p hsa-miR-18a-5p hsa-miR-18b-3p hsa-miR-18b-5p hsa-miR-1909-3p hsa-miR-190a-3p hsa-miR-190a-5p hsa-miR-190b-5p hsa-miR-191-5p hsa-miR-1910-3p hsa-miR-1911-5p hsa-miR-1914-3p hsa-miR-1915-3p hsa-miR-1915-5p hsa-miR-192-3p hsa-miR-192-5p hsa-miR-193a-3p hsa-miR-193a-5p hsa-miR-193b-3p hsa-miR-193b-5p hsa-miR-194-5p hsa-miR-195-3p hsa-miR-195-5p hsa-miR-196a-3p hsa-miR-196a-5p
hsa-miR-196b-3p hsa-miR-196b-5p hsa-miR-197-3p hsa-miR-197-5p hsa-miR-1972 hsa-miR-1976 hsa-miR-199a-3p hsa-miR-199a-5p hsa-miR-19a-3p hsa-miR-19a-5p hsa-miR-19b-1-5p hsa-miR-19b-2-5p hsa-miR-19b-3p hsa-miR-200a-3p hsa-miR-200a-5p hsa-miR-200b-3p hsa-miR-200b-5p hsa-miR-200c-3p hsa-miR-203a-3p hsa-miR-203b-3p hsa-miR-204-3p hsa-miR-204-5p hsa-miR-205-5p hsa-miR-2054 hsa-miR-206
hsa-miR-208a-3p hsa-miR-208b-3p hsa-miR-20a-3p hsa-miR-20a-5p hsa-miR-20b-3p hsa-miR-20b-5p hsa-miR-21-3p hsa-miR-21-5p hsa-miR-211-3p hsa-miR-211-5p hsa-miR-2110 hsa-miR-2113 hsa-miR-2114-3p hsa-miR-2114-5p hsa-miR-2116-3p hsa-miR-2116-5p hsa-miR-212-3p hsa-miR-212-5p hsa-miR-214-3p hsa-miR-214-5p hsa-miR-215-3p hsa-miR-215-5p hsa-miR-216a-3p hsa-miR-216a-5p hsa-miR-216b-3p
hsa-miR-216b-5p hsa-miR-218-1-3p hsa-miR-218-5p hsa-miR-219a-1-3p hsa-miR-219a-5p hsa-miR-219b-3p hsa-miR-22-3p hsa-miR-22-5p hsa-miR-221-3p hsa-miR-222-3p hsa-miR-223-3p hsa-miR-223-5p hsa-miR-224-5p hsa-miR-2276-5p hsa-miR-2278 hsa-miR-2355-3p hsa-miR-2392 hsa-miR-23a-3p hsa-miR-23a-5p hsa-miR-23b-3p hsa-miR-23b-5p hsa-miR-23c hsa-miR-24-2-5p hsa-miR-24-3p hsa-miR-2467-3p
hsa-miR-2467-5p hsa-miR-25-3p hsa-miR-25-5p hsa-miR-2681-5p hsa-miR-2682-3p hsa-miR-2682-5p hsa-miR-26a-1-3p hsa-miR-26a-5p hsa-miR-26b-5p hsa-miR-27a-3p hsa-miR-27a-5p hsa-miR-27b-3p hsa-miR-28-3p hsa-miR-28-5p hsa-miR-2861 hsa-miR-296-5p hsa-miR-297 hsa-miR-298 hsa-miR-299-3p hsa-miR-29a-3p hsa-miR-29a-5p hsa-miR-29b-1-5p hsa-miR-29b-2-5p hsa-miR-29b-3p hsa-miR-29c-3p
hsa-miR-29c-5p hsa-miR-300 hsa-miR-301a-3p hsa-miR-301a-5p hsa-miR-301b-3p hsa-miR-301b-5p hsa-miR-302a-3p hsa-miR-302a-5p hsa-miR-302b-3p hsa-miR-302b-5p hsa-miR-302c-3p hsa-miR-302c-5p hsa-miR-302d-3p hsa-miR-302d-5p hsa-miR-302e hsa-miR-302f hsa-miR-3064-3p hsa-miR-3074-5p hsa-miR-30a-3p hsa-miR-30a-5p hsa-miR-30b-3p hsa-miR-30b-5p hsa-miR-30c-1-3p hsa-miR-30c-2-3p hsa-miR-30c-5p
hsa-miR-30d-5p hsa-miR-30e-5p hsa-miR-31-3p hsa-miR-31-5p hsa-miR-3116 hsa-miR-3117-3p hsa-miR-3118 hsa-miR-3122 hsa-miR-3123 hsa-miR-3124-5p hsa-miR-3125 hsa-miR-3127-3p hsa-miR-3130-3p hsa-miR-3132 hsa-miR-3134 hsa-miR-3135b hsa-miR-3136-5p hsa-miR-3137 hsa-miR-3142 hsa-miR-3143 hsa-miR-3145-5p hsa-miR-3147 hsa-miR-3148 hsa-miR-3150a-3p hsa-miR-3150a-5p
hsa-miR-3150b-3p hsa-miR-3150b-5p hsa-miR-3151-3p hsa-miR-3152-3p hsa-miR-3152-5p hsa-miR-3153 hsa-miR-3154 hsa-miR-3155a hsa-miR-3155b hsa-miR-3156-3p hsa-miR-3157-3p hsa-miR-3157-5p hsa-miR-3158-5p hsa-miR-3160-3p hsa-miR-3161 hsa-miR-3162-3p hsa-miR-3163 hsa-miR-3164 hsa-miR-3165 hsa-miR-3167 hsa-miR-3169 hsa-miR-3170 hsa-miR-3173-3p hsa-miR-3174 hsa-miR-3175
hsa-miR-3176 hsa-miR-3177-3p hsa-miR-3179 hsa-miR-3180 hsa-miR-3180-3p hsa-miR-3182 hsa-miR-3183 hsa-miR-3184-5p hsa-miR-3185 hsa-miR-3187-3p hsa-miR-3187-5p hsa-miR-3188 hsa-miR-3189-5p hsa-miR-3190-5p hsa-miR-3191-5p hsa-miR-3192-3p hsa-miR-3192-5p hsa-miR-3195 hsa-miR-3196 hsa-miR-3198 hsa-miR-3199 hsa-miR-32-5p hsa-miR-3202 hsa-miR-320a-3p hsa-miR-320b
hsa-miR-320c hsa-miR-320e hsa-miR-324-3p hsa-miR-324-5p hsa-miR-325 hsa-miR-326 hsa-miR-328-3p hsa-miR-328-5p hsa-miR-329-3p hsa-miR-329-5p hsa-miR-330-5p hsa-miR-331-3p hsa-miR-331-5p hsa-miR-335-3p hsa-miR-335-5p hsa-miR-338-3p hsa-miR-338-5p hsa-miR-339-3p hsa-miR-339-5p hsa-miR-33a-3p hsa-miR-33a-5p hsa-miR-33b-5p hsa-miR-340-3p hsa-miR-340-5p hsa-miR-342-5p
hsa-miR-346 hsa-miR-34a-3p hsa-miR-34a-5p hsa-miR-34b-3p hsa-miR-34b-5p hsa-miR-34c-5p hsa-miR-3529-3p hsa-miR-3605-5p hsa-miR-3606-3p hsa-miR-3609 hsa-miR-361-3p hsa-miR-361-5p hsa-miR-3611 hsa-miR-3612 hsa-miR-3613-3p hsa-miR-3614-3p hsa-miR-3614-5p hsa-miR-3616-3p hsa-miR-3616-5p hsa-miR-3617-5p hsa-miR-362-3p hsa-miR-362-5p hsa-miR-3622a-3p hsa-miR-3622a-5p hsa-miR-3622b-3p
hsa-miR-3622b-5p hsa-miR-363-3p hsa-miR-363-5p hsa-miR-3646 hsa-miR-3650 hsa-miR-3652 hsa-miR-3658 hsa-miR-3659 hsa-miR-365a-3p hsa-miR-365a-5p hsa-miR-365b-3p hsa-miR-365b-5p hsa-miR-3661 hsa-miR-3662 hsa-miR-3663-5p hsa-miR-3664-3p hsa-miR-3664-5p hsa-miR-3665 hsa-miR-3666 hsa-miR-3667-5p hsa-miR-367-3p hsa-miR-367-5p hsa-miR-3670 hsa-miR-3671 hsa-miR-3672
hsa-miR-3675-3p hsa-miR-3677-3p hsa-miR-3678-3p hsa-miR-3678-5p hsa-miR-3679-3p hsa-miR-3680-3p hsa-miR-3680-5p hsa-miR-3681-3p hsa-miR-3681-5p hsa-miR-3682-5p hsa-miR-3685 hsa-miR-3686 hsa-miR-3689a-3p hsa-miR-3689b-3p hsa-miR-3689c hsa-miR-3689d hsa-miR-369-3p hsa-miR-3690 hsa-miR-3691-5p hsa-miR-370-3p hsa-miR-3714 hsa-miR-371a-5p hsa-miR-371b-3p hsa-miR-371b-5p hsa-miR-372-3p
hsa-miR-372-5p hsa-miR-373-3p hsa-miR-373-5p hsa-miR-374a-3p hsa-miR-374a-5p hsa-miR-374b-3p hsa-miR-374b-5p hsa-miR-374c-5p hsa-miR-375-3p hsa-miR-376a-3p hsa-miR-376a-5p hsa-miR-376b-3p hsa-miR-376c-3p hsa-miR-377-3p hsa-miR-377-5p hsa-miR-378a-3p hsa-miR-378a-5p hsa-miR-378b hsa-miR-378c hsa-miR-378d hsa-miR-378e hsa-miR-378f hsa-miR-378g hsa-miR-378h hsa-miR-378i
hsa-miR-381-3p hsa-miR-382-3p hsa-miR-382-5p hsa-miR-383-3p hsa-miR-384 hsa-miR-3913-5p hsa-miR-3914 hsa-miR-3915 hsa-miR-3916 hsa-miR-3918 hsa-miR-3919 hsa-miR-3920 hsa-miR-3921 hsa-miR-3922-3p hsa-miR-3922-5p hsa-miR-3924 hsa-miR-3925-5p hsa-miR-3926 hsa-miR-3927-3p hsa-miR-3927-5p hsa-miR-3928-3p hsa-miR-3928-5p hsa-miR-3929 hsa-miR-3934-5p hsa-miR-3936
hsa-miR-3940-3p hsa-miR-3940-5p hsa-miR-3942-5p hsa-miR-3975 hsa-miR-3976 hsa-miR-3978 hsa-miR-409-3p hsa-miR-410-3p hsa-miR-421 hsa-miR-422a hsa-miR-423-3p hsa-miR-423-5p hsa-miR-424-5p hsa-miR-4251 hsa-miR-4252 hsa-miR-4253 hsa-miR-4254 hsa-miR-4255 hsa-miR-4257 hsa-miR-4260 hsa-miR-4261 hsa-miR-4263 hsa-miR-4264 hsa-miR-4265 hsa-miR-4268
hsa-miR-4269 hsa-miR-4270 hsa-miR-4271 hsa-miR-4275 hsa-miR-4279 hsa-miR-4280 hsa-miR-4282 hsa-miR-4283 hsa-miR-4284 hsa-miR-4286 hsa-miR-4287 hsa-miR-4288 hsa-miR-429 hsa-miR-4290 hsa-miR-4291 hsa-miR-4292 hsa-miR-4293 hsa-miR-4294 hsa-miR-4295 hsa-miR-4296 hsa-miR-4297 hsa-miR-4300 hsa-miR-4301 hsa-miR-4304 hsa-miR-4306
hsa-miR-4308 hsa-miR-4309 hsa-miR-4310 hsa-miR-4311 hsa-miR-4312 hsa-miR-4316 hsa-miR-432-3p hsa-miR-4322 hsa-miR-4324 hsa-miR-4325 hsa-miR-4326 hsa-miR-4327 hsa-miR-4328 hsa-miR-4329 hsa-miR-433-3p hsa-miR-4418 hsa-miR-4420 hsa-miR-4423-5p hsa-miR-4425 hsa-miR-4428 hsa-miR-4430 hsa-miR-4432 hsa-miR-4433a-3p hsa-miR-4433a-5p hsa-miR-4433b-3p
hsa-miR-4433b-5p hsa-miR-4434 hsa-miR-4435 hsa-miR-4436a hsa-miR-4436b-3p hsa-miR-4437 hsa-miR-4438 hsa-miR-4439 hsa-miR-4441 hsa-miR-4443 hsa-miR-4446-3p hsa-miR-4446-5p hsa-miR-4447 hsa-miR-4448 hsa-miR-4452 hsa-miR-4453 hsa-miR-4454 hsa-miR-4455 hsa-miR-4456 hsa-miR-4465 hsa-miR-4468 hsa-miR-4469 hsa-miR-4471 hsa-miR-4472 hsa-miR-4473
hsa-miR-4476 hsa-miR-4477a hsa-miR-4478 hsa-miR-448 hsa-miR-4480 hsa-miR-4481 hsa-miR-4482-3p hsa-miR-4483 hsa-miR-4486 hsa-miR-4487 hsa-miR-4488 hsa-miR-4489 hsa-miR-4496 hsa-miR-449a hsa-miR-449b-3p hsa-miR-449c-5p hsa-miR-4504 hsa-miR-4505 hsa-miR-4506 hsa-miR-4507 hsa-miR-450a-1-3p hsa-miR-450a-2-3p hsa-miR-450a-5p hsa-miR-450b-5p hsa-miR-4510
hsa-miR-4511 hsa-miR-4512 hsa-miR-4513 hsa-miR-4514 hsa-miR-4516 hsa-miR-4517 hsa-miR-4518 hsa-miR-4519 hsa-miR-451a hsa-miR-451b hsa-miR-452-5p hsa-miR-4520-2-3p hsa-miR-4520-3p hsa-miR-4522 hsa-miR-4524a-3p hsa-miR-4524a-5p hsa-miR-4524b-3p hsa-miR-4524b-5p hsa-miR-4525 hsa-miR-4529-5p hsa-miR-4530 hsa-miR-4531 hsa-miR-4534 hsa-miR-4536-5p hsa-miR-4537
hsa-miR-4538 hsa-miR-454-3p hsa-miR-454-5p hsa-miR-455-3p hsa-miR-4632-5p hsa-miR-4635 hsa-miR-4636 hsa-miR-4638-3p hsa-miR-4638-5p hsa-miR-4639-3p hsa-miR-4639-5p hsa-miR-4640-5p hsa-miR-4641 hsa-miR-4643 hsa-miR-4644 hsa-miR-4645-5p hsa-miR-4646-5p hsa-miR-4649-3p hsa-miR-4649-5p hsa-miR-4650-5p hsa-miR-4651 hsa-miR-4653-5p hsa-miR-4656 hsa-miR-4659a-3p hsa-miR-4659b-3p
hsa-miR-466 hsa-miR-4660 hsa-miR-4662a-3p hsa-miR-4662a-5p hsa-miR-4664-5p hsa-miR-4665-5p hsa-miR-4666a-3p hsa-miR-4666a-5p hsa-miR-4666b hsa-miR-4667-3p hsa-miR-4668-5p hsa-miR-4671-3p hsa-miR-4673 hsa-miR-4675 hsa-miR-4676-5p hsa-miR-4677-5p hsa-miR-4678 hsa-miR-4680-5p hsa-miR-4683 hsa-miR-4684-5p hsa-miR-4685-3p hsa-miR-4685-5p hsa-miR-4687-3p hsa-miR-4688 hsa-miR-4689
hsa-miR-4690-3p hsa-miR-4691-3p hsa-miR-4691-5p hsa-miR-4692 hsa-miR-4693-3p hsa-miR-4693-5p hsa-miR-4694-3p hsa-miR-4695-3p hsa-miR-4695-5p hsa-miR-4696 hsa-miR-4697-3p hsa-miR-4697-5p hsa-miR-4698 hsa-miR-4699-3p hsa-miR-4699-5p hsa-miR-4701-3p hsa-miR-4701-5p hsa-miR-4703-3p hsa-miR-4703-5p hsa-miR-4704-3p hsa-miR-4704-5p hsa-miR-4705 hsa-miR-4706 hsa-miR-4707-5p hsa-miR-4708-5p
hsa-miR-4709-3p hsa-miR-4710 hsa-miR-4711-5p hsa-miR-4712-3p hsa-miR-4713-5p hsa-miR-4714-3p hsa-miR-4715-3p hsa-miR-4716-3p hsa-miR-4716-5p hsa-miR-4717-5p hsa-miR-4719 hsa-miR-4720-3p hsa-miR-4721 hsa-miR-4722-3p hsa-miR-4722-5p hsa-miR-4723-3p hsa-miR-4723-5p hsa-miR-4725-3p hsa-miR-4725-5p hsa-miR-4726-3p hsa-miR-4726-5p hsa-miR-4727-3p hsa-miR-4728-5p hsa-miR-4729 hsa-miR-4731-5p
hsa-miR-4733-3p hsa-miR-4735-3p hsa-miR-4735-5p hsa-miR-4736 hsa-miR-4738-3p hsa-miR-4739 hsa-miR-4740-3p hsa-miR-4741 hsa-miR-4742-3p hsa-miR-4743-5p hsa-miR-4745-5p hsa-miR-4746-3p hsa-miR-4747-3p hsa-miR-4747-5p hsa-miR-4753-3p hsa-miR-4753-5p hsa-miR-4754 hsa-miR-4755-3p hsa-miR-4755-5p hsa-miR-4756-3p hsa-miR-4756-5p hsa-miR-4757-3p hsa-miR-4757-5p hsa-miR-4758-3p hsa-miR-4758-5p
hsa-miR-4759 hsa-miR-4760-3p hsa-miR-4760-5p hsa-miR-4761-3p hsa-miR-4761-5p hsa-miR-4762-3p hsa-miR-4762-5p hsa-miR-4763-3p hsa-miR-4765 hsa-miR-4766-5p hsa-miR-4768-3p hsa-miR-4768-5p hsa-miR-4769-3p hsa-miR-4770 hsa-miR-4772-3p hsa-miR-4773 hsa-miR-4774-3p hsa-miR-4775 hsa-miR-4777-3p hsa-miR-4777-5p hsa-miR-4778-5p hsa-miR-4779 hsa-miR-4781-3p hsa-miR-4783-5p hsa-miR-4784
hsa-miR-4786-5p hsa-miR-4789-3p hsa-miR-4789-5p hsa-miR-4793-3p hsa-miR-4793-5p hsa-miR-4794 hsa-miR-4795-3p hsa-miR-4795-5p hsa-miR-4796-3p hsa-miR-4797-3p hsa-miR-4797-5p hsa-miR-4799-5p hsa-miR-4802-3p hsa-miR-4802-5p hsa-miR-4804-3p hsa-miR-483-3p hsa-miR-483-5p hsa-miR-484 hsa-miR-485-3p hsa-miR-485-5p hsa-miR-486-3p hsa-miR-487a-3p hsa-miR-490-3p hsa-miR-490-5p hsa-miR-491-5p
hsa-miR-492 hsa-miR-493-3p hsa-miR-493-5p hsa-miR-494-3p hsa-miR-495-3p hsa-miR-495-5p hsa-miR-496 hsa-miR-497-3p hsa-miR-497-5p hsa-miR-498-5p hsa-miR-499a-3p hsa-miR-499a-5p hsa-miR-499b-3p hsa-miR-5000-3p hsa-miR-5000-5p hsa-miR-5001-3p hsa-miR-5002-5p hsa-miR-5003-3p hsa-miR-5003-5p hsa-miR-5006-3p hsa-miR-5008-3p hsa-miR-5009-3p hsa-miR-5009-5p hsa-miR-500a-3p hsa-miR-500a-5p
hsa-miR-500b-5p hsa-miR-501-5p hsa-miR-5010-3p hsa-miR-5010-5p hsa-miR-5011-3p hsa-miR-5011-5p hsa-miR-502-5p hsa-miR-503-3p hsa-miR-503-5p hsa-miR-504-3p hsa-miR-504-5p hsa-miR-505-5p hsa-miR-506-3p hsa-miR-507 hsa-miR-508-3p hsa-miR-508-5p hsa-miR-5087 hsa-miR-5088-3p hsa-miR-5088-5p hsa-miR-5089-5p hsa-miR-509-3-5p hsa-miR-509-3p hsa-miR-509-5p hsa-miR-5093 hsa-miR-510-3p
hsa-miR-510-5p hsa-miR-511-3p hsa-miR-511-5p hsa-miR-512-3p hsa-miR-512-5p hsa-miR-513a-3p hsa-miR-513a-5p hsa-miR-513b-3p hsa-miR-513b-5p hsa-miR-513c-3p hsa-miR-513c-5p hsa-miR-514b-5p hsa-miR-515-5p hsa-miR-517-5p hsa-miR-5186 hsa-miR-5187-5p hsa-miR-5189-3p hsa-miR-5189-5p hsa-miR-518a-5p hsa-miR-518c-5p hsa-miR-518d-5p hsa-miR-518e-5p hsa-miR-518f-5p hsa-miR-5190 hsa-miR-5192
hsa-miR-5193 hsa-miR-5194 hsa-miR-5196-3p hsa-miR-5196-5p hsa-miR-5197-3p hsa-miR-519a-3p hsa-miR-519a-5p hsa-miR-519b-3p hsa-miR-519b-5p hsa-miR-519c-3p hsa-miR-519c-5p hsa-miR-519d-3p hsa-miR-519d-5p hsa-miR-519e-5p hsa-miR-520a-3p hsa-miR-520b-3p hsa-miR-520c-3p hsa-miR-520c-5p hsa-miR-520d-3p hsa-miR-520e-3p hsa-miR-520f-3p hsa-miR-520f-5p hsa-miR-520g-3p hsa-miR-520g-5p hsa-miR-520h
hsa-miR-522-5p hsa-miR-523-5p hsa-miR-526a-5p hsa-miR-526b-3p hsa-miR-526b-5p hsa-miR-527 hsa-miR-532-3p hsa-miR-532-5p hsa-miR-539-5p hsa-miR-541-3p hsa-miR-542-3p hsa-miR-543 hsa-miR-544b hsa-miR-545-3p hsa-miR-548a-3p hsa-miR-548aa hsa-miR-548ac hsa-miR-548ae-3p hsa-miR-548ag hsa-miR-548ah-3p hsa-miR-548ah-5p hsa-miR-548ai hsa-miR-548aj-3p hsa-miR-548aj-5p hsa-miR-548am-3p
hsa-miR-548an hsa-miR-548ap-3p hsa-miR-548aq-3p hsa-miR-548ar-3p hsa-miR-548as-3p hsa-miR-548au-3p hsa-miR-548av-3p hsa-miR-548aw hsa-miR-548az-3p hsa-miR-548az-5p hsa-miR-548ba hsa-miR-548bb-3p hsa-miR-548c-3p hsa-miR-548d-3p hsa-miR-548e-3p hsa-miR-548e-5p hsa-miR-548f-3p hsa-miR-548f-5p hsa-miR-548g-3p hsa-miR-548g-5p hsa-miR-548h-3p hsa-miR-548j-3p hsa-miR-548n hsa-miR-548p hsa-miR-548q
hsa-miR-548s hsa-miR-548t-3p hsa-miR-548t-5p hsa-miR-548x-3p hsa-miR-548x-5p hsa-miR-548z hsa-miR-550a-3p hsa-miR-550b-2-5p hsa-miR-550b-3p hsa-miR-552-3p hsa-miR-552-5p hsa-miR-555 hsa-miR-556-5p hsa-miR-557 hsa-miR-5571-5p hsa-miR-5572 hsa-miR-5579-3p hsa-miR-5579-5p hsa-miR-558 hsa-miR-5580-3p hsa-miR-5580-5p hsa-miR-5581-5p hsa-miR-5582-3p hsa-miR-5582-5p hsa-miR-5583-3p
hsa-miR-5584-3p hsa-miR-5586-3p hsa-miR-5587-3p hsa-miR-5587-5p hsa-miR-5588-3p hsa-miR-5589-3p hsa-miR-5589-5p hsa-miR-5590-3p hsa-miR-5590-5p hsa-miR-5591-5p hsa-miR-561-3p hsa-miR-561-5p hsa-miR-562 hsa-miR-564 hsa-miR-567 hsa-miR-568 hsa-miR-5680 hsa-miR-5681a hsa-miR-5681b hsa-miR-5682 hsa-miR-5685 hsa-miR-5688 hsa-miR-569 hsa-miR-5690 hsa-miR-5692a
hsa-miR-5693 hsa-miR-5694 hsa-miR-5696 hsa-miR-5697 hsa-miR-5698 hsa-miR-5699-5p hsa-miR-570-3p hsa-miR-570-5p hsa-miR-5700 hsa-miR-5702 hsa-miR-5703 hsa-miR-5704 hsa-miR-571 hsa-miR-573 hsa-miR-574-3p hsa-miR-574-5p hsa-miR-575 hsa-miR-576-5p hsa-miR-577 hsa-miR-578 hsa-miR-5787 hsa-miR-579-3p hsa-miR-580-3p hsa-miR-580-5p hsa-miR-582-5p
hsa-miR-583 hsa-miR-584-5p hsa-miR-585-3p hsa-miR-585-5p hsa-miR-586 hsa-miR-588 hsa-miR-589-3p hsa-miR-589-5p hsa-miR-590-3p hsa-miR-590-5p hsa-miR-591 hsa-miR-592 hsa-miR-593-3p hsa-miR-595 hsa-miR-596 hsa-miR-597-5p hsa-miR-598-3p hsa-miR-599 hsa-miR-601 hsa-miR-603 hsa-miR-605-3p hsa-miR-605-5p hsa-miR-606 hsa-miR-607 hsa-miR-6072
hsa-miR-6073 hsa-miR-6076 hsa-miR-6077 hsa-miR-6079 hsa-miR-608 hsa-miR-6080 hsa-miR-6083 hsa-miR-6085 hsa-miR-6086 hsa-miR-6088 hsa-miR-6089 hsa-miR-609 hsa-miR-612 hsa-miR-6124 hsa-miR-6127 hsa-miR-6129 hsa-miR-613 hsa-miR-6130 hsa-miR-6131 hsa-miR-6132 hsa-miR-6133 hsa-miR-6134 hsa-miR-615-3p hsa-miR-615-5p hsa-miR-616-3p
hsa-miR-616-5p hsa-miR-6165 hsa-miR-619-3p hsa-miR-619-5p hsa-miR-620 hsa-miR-622 hsa-miR-623 hsa-miR-624-3p hsa-miR-625-3p hsa-miR-625-5p hsa-miR-626 hsa-miR-627-3p hsa-miR-627-5p hsa-miR-628-3p hsa-miR-628-5p hsa-miR-629-3p hsa-miR-629-5p hsa-miR-630 hsa-miR-631 hsa-miR-632 hsa-miR-633 hsa-miR-634 hsa-miR-637 hsa-miR-640 hsa-miR-641
hsa-miR-642a-3p hsa-miR-642a-5p hsa-miR-642b-3p hsa-miR-642b-5p hsa-miR-643 hsa-miR-645 hsa-miR-646 hsa-miR-648 hsa-miR-6499-3p hsa-miR-650 hsa-miR-6500-3p hsa-miR-6501-3p hsa-miR-6501-5p hsa-miR-6503-3p hsa-miR-6504-3p hsa-miR-6505-5p hsa-miR-6506-5p hsa-miR-6507-3p hsa-miR-6507-5p hsa-miR-6508-3p hsa-miR-6509-3p hsa-miR-6509-5p hsa-miR-651-3p hsa-miR-6510-3p hsa-miR-6511a-3p
hsa-miR-6511a-5p hsa-miR-6511b-3p hsa-miR-6511b-5p hsa-miR-6512-3p hsa-miR-6512-5p hsa-miR-6513-3p hsa-miR-6513-5p hsa-miR-6514-3p hsa-miR-6514-5p hsa-miR-6515-5p hsa-miR-6516-3p hsa-miR-6516-5p hsa-miR-652-3p hsa-miR-653-5p hsa-miR-654-3p hsa-miR-654-5p hsa-miR-655-3p hsa-miR-655-5p hsa-miR-656-3p hsa-miR-657 hsa-miR-658 hsa-miR-659-3p hsa-miR-660-3p hsa-miR-660-5p hsa-miR-661
hsa-miR-663a hsa-miR-664a-3p hsa-miR-664a-5p hsa-miR-664b-3p hsa-miR-665 hsa-miR-668-3p hsa-miR-6715b-3p hsa-miR-6715b-5p hsa-miR-6716-5p hsa-miR-6720-3p hsa-miR-6720-5p hsa-miR-6721-5p hsa-miR-6722-3p hsa-miR-6722-5p hsa-miR-6726-5p hsa-miR-6727-3p hsa-miR-6728-5p hsa-miR-6729-3p hsa-miR-6729-5p hsa-miR-6730-5p hsa-miR-6731-5p hsa-miR-6732-3p hsa-miR-6732-5p hsa-miR-6733-3p hsa-miR-6733-5p
hsa-miR-6734-3p hsa-miR-6734-5p hsa-miR-6735-3p hsa-miR-6735-5p hsa-miR-6736-3p hsa-miR-6736-5p hsa-miR-6737-3p hsa-miR-6737-5p hsa-miR-6738-5p hsa-miR-6739-5p hsa-miR-6740-3p hsa-miR-6740-5p hsa-miR-6741-3p hsa-miR-6741-5p hsa-miR-6742-3p hsa-miR-6743-5p hsa-miR-6744-3p hsa-miR-6745 hsa-miR-6746-3p hsa-miR-6746-5p hsa-miR-6747-3p hsa-miR-6747-5p hsa-miR-6748-3p hsa-miR-6748-5p hsa-miR-6749-3p
hsa-miR-6749-5p hsa-miR-675-5p hsa-miR-6753-5p hsa-miR-6754-5p hsa-miR-6755-5p hsa-miR-6756-3p hsa-miR-6756-5p hsa-miR-6757-3p hsa-miR-6758-3p hsa-miR-6758-5p hsa-miR-6759-3p hsa-miR-6759-5p hsa-miR-676-3p hsa-miR-6760-3p hsa-miR-6760-5p hsa-miR-6761-5p hsa-miR-6762-5p hsa-miR-6763-3p hsa-miR-6763-5p hsa-miR-6764-3p hsa-miR-6764-5p hsa-miR-6765-3p hsa-miR-6765-5p hsa-miR-6766-5p hsa-miR-6768-3p
hsa-miR-6769a-3p hsa-miR-6769a-5p hsa-miR-6769b-3p hsa-miR-6769b-5p hsa-miR-6770-5p hsa-miR-6771-3p hsa-miR-6771-5p hsa-miR-6772-5p hsa-miR-6773-3p hsa-miR-6776-5p hsa-miR-6777-3p hsa-miR-6778-3p hsa-miR-6778-5p hsa-miR-6779-5p hsa-miR-6780a-3p hsa-miR-6780a-5p hsa-miR-6780b-5p hsa-miR-6781-3p hsa-miR-6781-5p hsa-miR-6783-3p hsa-miR-6783-5p hsa-miR-6785-5p hsa-miR-6786-3p hsa-miR-6787-3p hsa-miR-6788-5p
hsa-miR-6789-3p hsa-miR-6789-5p hsa-miR-6790-3p hsa-miR-6791-3p hsa-miR-6791-5p hsa-miR-6792-3p hsa-miR-6792-5p hsa-miR-6793-5p hsa-miR-6794-5p hsa-miR-6795-3p hsa-miR-6795-5p hsa-miR-6796-5p hsa-miR-6797-3p hsa-miR-6797-5p hsa-miR-6798-3p hsa-miR-6798-5p hsa-miR-6799-5p hsa-miR-6800-3p hsa-miR-6801-5p hsa-miR-6804-5p hsa-miR-6806-3p hsa-miR-6807-5p hsa-miR-6808-3p hsa-miR-6808-5p hsa-miR-6809-3p
hsa-miR-6809-5p hsa-miR-6810-5p hsa-miR-6811-5p hsa-miR-6812-5p hsa-miR-6813-5p hsa-miR-6814-5p hsa-miR-6816-3p hsa-miR-6816-5p hsa-miR-6817-3p hsa-miR-6817-5p hsa-miR-6818-3p hsa-miR-6818-5p hsa-miR-6819-3p hsa-miR-6819-5p hsa-miR-6820-3p hsa-miR-6821-3p hsa-miR-6823-3p hsa-miR-6824-3p hsa-miR-6825-5p hsa-miR-6826-3p hsa-miR-6826-5p hsa-miR-6827-3p hsa-miR-6829-3p hsa-miR-6830-5p hsa-miR-6831-3p
hsa-miR-6831-5p hsa-miR-6832-3p hsa-miR-6833-3p hsa-miR-6834-5p hsa-miR-6835-3p hsa-miR-6835-5p hsa-miR-6836-3p hsa-miR-6836-5p hsa-miR-6837-5p hsa-miR-6838-5p hsa-miR-6839-3p hsa-miR-6840-3p hsa-miR-6841-3p hsa-miR-6841-5p hsa-miR-6842-3p hsa-miR-6843-3p hsa-miR-6845-3p hsa-miR-6845-5p hsa-miR-6846-3p hsa-miR-6846-5p hsa-miR-6847-3p hsa-miR-6847-5p hsa-miR-6848-3p hsa-miR-6848-5p hsa-miR-6849-3p
hsa-miR-6849-5p hsa-miR-6851-3p hsa-miR-6851-5p hsa-miR-6852-5p hsa-miR-6853-5p hsa-miR-6855-3p hsa-miR-6855-5p hsa-miR-6856-5p hsa-miR-6857-3p hsa-miR-6857-5p hsa-miR-6858-3p hsa-miR-6858-5p hsa-miR-6859-3p hsa-miR-6859-5p hsa-miR-6860 hsa-miR-6861-5p hsa-miR-6862-5p hsa-miR-6864-3p hsa-miR-6866-3p hsa-miR-6866-5p hsa-miR-6867-3p hsa-miR-6867-5p hsa-miR-6868-3p hsa-miR-6869-5p hsa-miR-6870-5p
hsa-miR-6871-3p hsa-miR-6871-5p hsa-miR-6873-3p hsa-miR-6873-5p hsa-miR-6875-3p hsa-miR-6876-3p hsa-miR-6876-5p hsa-miR-6877-3p hsa-miR-6877-5p hsa-miR-6878-3p hsa-miR-6878-5p hsa-miR-6879-3p hsa-miR-6879-5p hsa-miR-6880-5p hsa-miR-6881-3p hsa-miR-6881-5p hsa-miR-6882-3p hsa-miR-6882-5p hsa-miR-6883-3p hsa-miR-6883-5p hsa-miR-6884-5p hsa-miR-6885-3p hsa-miR-6885-5p hsa-miR-6886-5p hsa-miR-6887-3p
hsa-miR-6887-5p hsa-miR-6888-5p hsa-miR-6889-3p hsa-miR-6890-3p hsa-miR-6890-5p hsa-miR-6891-3p hsa-miR-6891-5p hsa-miR-6892-3p hsa-miR-6893-3p hsa-miR-6893-5p hsa-miR-6894-3p hsa-miR-6894-5p hsa-miR-6895-3p hsa-miR-6895-5p hsa-miR-7-1-3p hsa-miR-7-5p hsa-miR-708-3p hsa-miR-708-5p hsa-miR-7106-5p hsa-miR-7107-5p hsa-miR-7109-5p hsa-miR-7110-3p hsa-miR-7111-3p hsa-miR-7111-5p hsa-miR-7112-3p
hsa-miR-7113-3p hsa-miR-7113-5p hsa-miR-7150 hsa-miR-7151-3p hsa-miR-7151-5p hsa-miR-7152-5p hsa-miR-7153-3p hsa-miR-7154-3p hsa-miR-7154-5p hsa-miR-7155-5p hsa-miR-7157-3p hsa-miR-7157-5p hsa-miR-7158-3p hsa-miR-7159-3p hsa-miR-7160-5p hsa-miR-7162-3p hsa-miR-744-3p hsa-miR-744-5p hsa-miR-7515 hsa-miR-760 hsa-miR-764 hsa-miR-765 hsa-miR-766-3p hsa-miR-766-5p hsa-miR-767-5p
hsa-miR-769-5p hsa-miR-7703 hsa-miR-7704 hsa-miR-7843-3p hsa-miR-7843-5p hsa-miR-7844-5p hsa-miR-7845-5p hsa-miR-7847-3p hsa-miR-7851-3p hsa-miR-7854-3p hsa-miR-7855-5p hsa-miR-7856-5p hsa-miR-7973 hsa-miR-7974 hsa-miR-7977 hsa-miR-802 hsa-miR-8052 hsa-miR-8055 hsa-miR-8057 hsa-miR-8058 hsa-miR-8059 hsa-miR-8060 hsa-miR-8061 hsa-miR-8063 hsa-miR-8064
hsa-miR-8065 hsa-miR-8066 hsa-miR-8068 hsa-miR-8071 hsa-miR-8075 hsa-miR-8076 hsa-miR-8077 hsa-miR-8079 hsa-miR-8080 hsa-miR-8081 hsa-miR-8082 hsa-miR-8083 hsa-miR-8085 hsa-miR-8086 hsa-miR-8087 hsa-miR-8485 hsa-miR-873-3p hsa-miR-873-5p hsa-miR-875-3p hsa-miR-875-5p hsa-miR-876-5p hsa-miR-877-3p hsa-miR-877-5p hsa-miR-885-5p hsa-miR-887-3p
hsa-miR-887-5p hsa-miR-888-5p hsa-miR-890 hsa-miR-891b hsa-miR-892b hsa-miR-892c-5p hsa-miR-9-3p hsa-miR-9-5p hsa-miR-920 hsa-miR-922 hsa-miR-92a-1-5p hsa-miR-92a-2-5p hsa-miR-92a-3p hsa-miR-92b-3p hsa-miR-92b-5p hsa-miR-93-3p hsa-miR-93-5p hsa-miR-933 hsa-miR-935 hsa-miR-936 hsa-miR-937-5p hsa-miR-939-3p hsa-miR-939-5p hsa-miR-940 hsa-miR-942-5p
hsa-miR-943 hsa-miR-95-5p hsa-miR-9500 hsa-miR-96-5p hsa-miR-98-3p hsa-miR-98-5p hsa-miR-99a-5p hsa-miR-99b-3p
